Organism: Homo sapiens
Source: Enrichr library PFOCR Pathways 2023
Set type: genes read from a pathway figure of a published paper
Resource: https://pfocr.wikipathways.org/

Genes (9):
BCL10 BCR BLNK BTK CD19 CD72 GRB2 LYN SYK

Set: PMC6365902 F1
Study: PMC6365902
